Disease: otopalatodigital syndrome type 2
Species: Drosophila melanogaster
Database: Alliance of Genome Resources disease annotations
Description: An otopalatodigital syndrome spectrum disorder characterized by disabling skeletal anomalies and variable malformations in the hindbrain, heart, intestines, and kidneys that frequently lead to perinatal death in males and less severe phenotypes in females that has material basis in hemizygous or heterozygous mutation in exons 3, 4, or 5 in males or exons 28 or 29 in females of the FLNA gene on chromosome Xq28.
Identifier: DOID:0111784
Synonyms: Andre syndrome; Faciopalatoosseous syndrome; FPO; OPD2; OPD II Syndrome; OPD Syndrome 2
Parent terms: is a X-linked dominant disease; is a otopalatodigital syndrome spectrum disorder
Evidence codes: IEA electronic annotation

Associated genes (1):
- cher (cheerio): implicated via orthology, IEA based on FLNA (Hsa)
